Organism: Homo sapiens
Source: DSigDB
Evidence: PubChem bioassay activity

Targets (2):
- ESR1 (estrogen receptor 1): Potency 9.6885 uM; Ratio Potency (uM) 50.8943 uM; Potency 61.6448 uM
- NR3C1 (nuclear receptor subfamily 3 group C member 1)

Compound: Terbuthylazine
